# Marfan syndrome

Organism: Homo sapiens
Source: PTMsigDB
Category: disease-associated sites curated by PhosphoSitePlus

Proteins with sites that go up (2):
- SMAD2 (SMAD family member 2): S465 up; S467 up; PMID 15731757
- P68431: K4-me up; K14-ac up; K9-ac up
